GO term: cell cycle checkpoint signaling
Species: Candida albicans SC5314
Database: Gene Ontology annotations
Description: A signaling process that controls cell cycle progression by monitoring the integrity of specific cell cycle events. A cell cycle checkpoint begins with detection of deficiencies or defects and ends with signal transduction.
Identifier: GO:0000075
Synonyms: cell cycle checkpoint; signal transduction involved in cell cycle checkpoint; signal transduction involved in G2/M transition checkpoint
Parent terms: is a intracellular signal transduction; is a negative regulation of cell cycle phase transition
Child terms with annotated genes: mitotic cell cycle checkpoint signaling (41); DNA integrity checkpoint signaling (31); spindle checkpoint signaling (13); meiotic cell cycle checkpoint signaling (8)
Aspect: biological process
Evidence codes: IMP mutant phenotype; ISS sequence or structural similarity

Genes annotated directly (1):
- RAD53 (serine/threonine/tyrosine protein kinase): acts upstream of or within, IMP PMID:17182857; ISS PMID:17182857

Further genes annotated to more specific terms (48):
BFA1 BMH1 BUB1 BUB2 BUB3 CAALFM_C101180CA CAALFM_C112660WA CAALFM_C207530CA CAALFM_C208380CA CAALFM_C400030CA CAALFM_C402700WA CAALFM_C600260WA CAALFM_C600540WA CAALFM_C600770CA CAALFM_C604120CA CDC14 CDC28 CDC45 CDC6 CDC7 CDH1 CSM3 DBF2 DDC1 DOT1
DUN1 GCN1 GCN2 GIN1 GIN4 GLC7 GLE2 HTA1 IPL1 KAR9 MAD2 MEC1 MEC3 MPS1 MRE11 ORC1 RAD50 RAD9 RFC2 SDS22 SGO1 TEL1 YBL053
